Organism: Drosophila melanogaster
Source: Alliance of Genome Resources disease annotations
Evidence codes: IEA electronic annotation

Associated genes (1):
- cbc (crowded by cid): implicated, CEA (PBac{RB}cbc<e00083>) PMID:35132432; CEA (P{TRiP.HMC06558}unspecified) PMID:35132432; CEA (cbc<T13-5>) PMID:35132432; 1 more | implicated via orthology, IEA based on CLP1 (Hsa), Clp1 (Mmu)

Disease: pontocerebellar hypoplasia type 10
A pontocerebellar hypoplasia that is characterized by severe developmental delays, progressive microcephaly, spasticity and seizure, has material basis in autosomal recessive inheritance of mutation in the CLP1 gene.
Identifier: DOID:0060279
Synonyms: PCH10
Parent terms: is a pontocerebellar hypoplasia
